Phenotype: Hyperuricosuria
Species: Homo sapiens
Database: Human Phenotype Ontology gene annotations
Description: An abnormally high level of uric acid in the urine.
Identifier: HP:0003149
Synonyms: High urine uric acid level; Increased urinary urate
Parent terms: is a Abnormality of urinary uric acid level

Genes with this phenotype in their diseases (10):
- PRPS1 (phosphoribosyl pyrophosphate synthetase 1): phosphoribosylpyrophosphate synthetase superactivity (OMIM:300661); Severe phosphoribosylpyrophosphate synthetase superactivity (ORPHA:411543, frequent); Mild phosphoribosylpyrophosphate synthetase superactivity (ORPHA:411536, very frequent)
- NDUFAF6 (NADH:ubiquinone oxidoreductase complex assembly factor 6): Primary Fanconi renotubular syndrome (ORPHA:3337, very frequent)
- SLC34A1 (solute carrier family 34 member 1): Primary Fanconi renotubular syndrome (ORPHA:3337, very frequent)
- CLDN16 (claudin 16): renal hypomagnesemia 3 (OMIM:248250, 13/24)
- ALDOB (aldolase, fructose-bisphosphate B): hereditary fructose intolerance (OMIM:229600)
- SLC22A12 (solute carrier family 22 member 12): hypouricemia, renal 1 (OMIM:220150, 1/1); Hereditary renal hypouricemia (ORPHA:94088, obligate)
- HPRT1 (hypoxanthine phosphoribosyltransferase 1): Lesch-Nyhan syndrome (OMIM:300322); hypoxanthine guanine phosphoribosyltransferase partial deficiency (OMIM:300323); Hypoxanthine guanine phosphoribosyltransferase partial deficiency (ORPHA:79233, frequent)
- SLC2A9 (solute carrier family 2 member 9): Hereditary renal hypouricemia (ORPHA:94088, obligate)
- GATM (glycine amidinotransferase): Primary Fanconi renotubular syndrome (ORPHA:3337, very frequent)
- EHHADH (enoyl-CoA hydratase and 3-hydroxyacyl CoA dehydrogenase): Primary Fanconi renotubular syndrome (ORPHA:3337, very frequent)

Genes in whose patients this phenotype was looked for and not seen (1):
- MOCS3 (molybdenum cofactor synthesis 3): Molybdenum cofactor deficiency, type B2 (OMIM:621373, 0/2)
